# regulation of dendritic cell chemotaxis

Organism: Rattus norvegicus
Source: Gene Ontology annotations
Aspect: biological process
Evidence codes: ISO sequence orthology

Any process that modulates the frequency, rate or extent of dendritic cell chemotaxis.

Genes annotated directly (1):
- Tnfsf18 (TNF superfamily member 18): involved in, ISO

Further genes annotated to more specific terms (11):
C1qbp, Calr, Ccl21, Ccr6, Ccr7, Gas6, Il12a, Lgals5, Slamf1, Slamf8, Spi1

Identifier: GO:2000508
Parent terms: is a regulation of leukocyte chemotaxis; is a regulation of mononuclear cell migration
Regulates: regulates dendritic cell chemotaxis
Child terms with annotated genes: negative regulation of dendritic cell chemotaxis (1); positive regulation of dendritic cell chemotaxis (10); regulation of myeloid dendritic cell chemotaxis (2)
